medium-chain fatty acid biosynthetic process
Saccharomyces cerevisiae S288C, Gene Ontology annotations

The chemical reactions and pathways resulting in the formation of a medium-chain fatty acid. A medium-chain fatty acid has an aliphatic tail containing 6 to 12 carbons.

Identifier: GO:0051792
Synonyms: medium chain fatty acid biosynthesis; medium chain fatty acid biosynthetic process; medium-chain fatty acid anabolism; medium-chain fatty acid biosynthesis; medium-chain fatty acid formation; medium-chain fatty acid synthesis
Parent terms: is a fatty acid biosynthetic process; is a medium-chain fatty acid metabolic process
Aspect: biological process
Evidence codes: IBA biological aspect of ancestor; IDA direct assay; IEA electronic annotation; IGI genetic interaction; IMP mutant phenotype

Genes annotated directly (3):
- MGL2 (putative carboxylic ester hydrolase): involved in, IGI with EHT1 PMID:16361250; IGI with EEB1 PMID:16361250; IBA
- EHT1 (medium-chain fatty acid ethyl ester synthase/esterase): involved in, IDA PMID:16361250; IMP PMID:16361250; IBA; IEA
- EEB1 (medium-chain fatty acid ethyl ester synthase/esterase): involved in, IDA PMID:16361250; IMP PMID:16361250; IBA; IEA
